Organism: Macaca mulatta
Source: Gene Ontology annotations
Aspect: molecular function
Evidence codes: IEA electronic annotation

Genes annotated directly: enables, IEA (4):
LOC716161 PYGB PYGM PYGL

GO term: 1,4-alpha-oligoglucan phosphorylase activity
Catalysis of the reaction: 1,4-alpha-D-glucosyl(n) + phosphate = 1,4-alpha-D-glucosyl(n-1) + alpha-D-glucose 1-phosphate.
Identifier: GO:0004645
Parent terms: is a hexosyltransferase activity
Child terms with annotated genes: glycogen phosphorylase activity (3)
